Heart - Left Ventricle Male 50-59
Homo sapiens, Enrichr library GTEx Tissues V8 2023

Set type: genes expressed above or below average in a tissue or tissue sample
Resource: https://gtexportal.org/home/

Up-regulated or higher (100):
- ACO2 (aconitase 2)
- ACTC1 (actin alpha cardiac muscle 1)
- ASB18 (ankyrin repeat and SOCS box containing 18)
- ASIP (agouti signaling protein)
- BCO2 (beta-carotene oxygenase 2)
- BSG (basigin (Ok blood group))
- BZW2 (basic leucine zipper and W2 domains 2)
- CASQ2 (calsequestrin 2)
- CCDC141 (coiled-coil domain containing 141)
- CDH2 (cadherin 2)
- CHCHD10 (coiled-coil-helix-coiled-coil-helix domain containing 10)
- CKMT2 (creatine kinase, mitochondrial 2)
- COQ10A (coenzyme Q10A)
- COX5A (cytochrome c oxidase subunit 5A)
- COX6A2 (cytochrome c oxidase subunit 6A2)
- COX7A1 (cytochrome c oxidase subunit 7A1)
- COX7B (cytochrome c oxidase subunit 7B)
- CPT1B (carnitine palmitoyltransferase 1B)
- CRYAB (crystallin alpha B)
- CSDC2 (cold shock domain containing C2)
- CSRP3 (cysteine and glycine rich protein 3)
- DAND5 (DAN domain BMP antagonist family member 5)
- DDO (D-aspartate oxidase)
- DECR1 (2,4-dienoyl-CoA reductase 1)
- ECSIT (ECSIT signaling integrator)
- EIF1AY (eukaryotic translation initiation factor 1A Y-linked)
- EIF1B (eukaryotic translation initiation factor 1B)
- ETFDH (electron transfer flavoprotein dehydrogenase)
- FABP3 (fatty acid binding protein 3)
- FGF18 (fibroblast growth factor 18)
- FHL2 (four and a half LIM domains 2)
- FHOD3 (formin homology 2 domain containing 3)
- FITM2 (fat storage inducing transmembrane protein 2)
- GJA3 (gap junction protein alpha 3)
- GOT1 (glutamic-oxaloacetic transaminase 1)
- HHATL (hedgehog acyltransferase like)
- HRC (histidine rich calcium binding protein)
- HSPB3 (heat shock protein family B (small) member 3)
- HSPB7 (heat shock protein family B (small) member 7)
- ITGB1BP2 (integrin subunit beta 1 binding protein 2)
- KLHL31 (kelch like family member 31)
- LDHB (lactate dehydrogenase B)
- LRRC10 (leucine rich repeat containing 10)
- LSMEM2 (leucine rich single-pass membrane protein 2)
- MAPKAPK3 (MAPK activated protein kinase 3)
- MDH1 (malate dehydrogenase 1)
- MFN2 (mitofusin 2)
- MLYCD (malonyl-CoA decarboxylase)
- MPC1 (mitochondrial pyruvate carrier 1)
- MT1HL1 (metallothionein 1H like 1)
- MTUS2 (microtubule associated scaffold protein 2)
- MYBPC3 (myosin binding protein C3)
- MYH7 (myosin heavy chain 7)
- MYH7B (myosin heavy chain 7B)
- MYL2 (myosin light chain 2)
- MYL3 (myosin light chain 3)
- MYLK3 (myosin light chain kinase 3)
- MYOM2 (myomesin 2)
- MYOZ2 (myozenin 2)
- MYZAP (myocardial zonula adherens protein)
- NDUFA1 (NADH:ubiquinone oxidoreductase subunit A1)
- NDUFAB1 (NADH:ubiquinone oxidoreductase subunit AB1)
- NDUFS6 (NADH:ubiquinone oxidoreductase subunit S6)
- NEBL (nebulette)
- NKX2-5 (NK2 homeobox 5)
- OGDH (oxoglutarate dehydrogenase)
- PDE1C (phosphodiesterase 1C)
- PDHA1 (pyruvate dehydrogenase E1 subunit alpha 1)
- PKP2 (plakophilin 2)
- PLN (phospholamban)
- POPDC2 (popeye domain cAMP effector 2)
- PPM1K (protein phosphatase, Mg2+/Mn2+ dependent 1K)
- RBM20 (RNA binding motif protein 20)
- RD3L (RD3 like)
- RYR2 (ryanodine receptor 2)
- S100A1 (S100 calcium binding protein A1)
- SCN5A (sodium voltage-gated channel alpha subunit 5)
- SDHA (succinate dehydrogenase complex flavoprotein subunit A)
- SGCG (sarcoglycan gamma)
- SLC25A30 (solute carrier family 25 member 30)
- SLC25A4 (solute carrier family 25 member 4)
- SLC41A1 (solute carrier family 41 member 1)
- SLC4A3 (solute carrier family 4 member 3)
- SLC8A1 (solute carrier family 8 member A1)
- SMCO1 (single-pass membrane protein with coiled-coil domains 1)
- SMPX (small muscle protein X-linked)
- SMYD2 (SET and MYND domain containing 2)
- SRL (sarcalumenin)
- SYNPO2L (synaptopodin 2 like)
- TCF15 (transcription factor 15)
- TECRL (trans-2,3-enoyl-CoA reductase like)
- TENM2 (teneurin transmembrane protein 2)
- TLL2 (tolloid like 2)
- TMEM182 (transmembrane protein 182)
- TNNI3 (troponin I3, cardiac type)
- TNNI3K (TNNI3 interacting kinase)
- TNNT2 (troponin T2, cardiac type)
- TPM1 (tropomyosin 1)
- UQCRC1 (ubiquinol-cytochrome c reductase core protein 1)
- UQCRQ (ubiquinol-cytochrome c reductase complex III subunit VII)
